cytomegalovirus infections; postoperative complications
Homo sapiens, Harmonizome dataset GAD Gene-Disease Associations

disease cluster belonging to disease group infection (Genetic Association Database)

Set type: disease
Association: gene-disease associations curated from genetic association studies
Measurement: genetic association by data aggregation from genome-wide association and other genetic association studies

Genes (17):
HLA-B, HLA-C, IL12B, KIR2DL1, KIR2DL2, KIR2DL3, KIR2DL4, KIR2DL5A, KIR2DS1, KIR2DS3, KIR2DS4, KIR2DS5, KIR3DL1, KIR3DL2, KIR3DL3, KIR3DS1, PDCD1
